Gene list: DYPHYLLINE
Species: Homo sapiens
Database: Harmonizome dataset DGIdb Drug Targets 2026
Description: An oxopurine that is theophylline bearing a 2,3-dihydroxypropyl group at the 7 position. It has broncho- and vasodilator properties, and is used in the treatment of asthma, cardiac dyspnea, and bronchitis. It is also an ingredient in preparations that have been promoted for coughs. (Chemical Entities of Biological Interest Ontology, CHEBI_4728)
Link: https://dgidb.org/results?searchType=drug&searchTerms=DYPHYLLINE
Set type: drug
Association: protein-drug associations by data aggregation and curation
Measurement: association by data aggregation

Genes (7):
PDE7B, PDE7A, PDE4C, PDE4A, PDE4B, PDE4D, PDE3A
